# histone H3K4 methyltransferase activity

Organism: Gallus gallus
Source: Gene Ontology annotations
Aspect: molecular function
Evidence codes: IBA biological aspect of ancestor; IEA electronic annotation

Catalysis of the reaction: S-adenosyl-L-methionine + histone H3 L-lysine (position 4) = S-adenosyl-L-homocysteine + histone H3 N6-methyl-L-lysine (position 4). This reaction is the addition of up to three methyl groups to the lysine residue at position 4 of the histone H3 protein.

Genes annotated directly (6):
- ASH1L (ASH1 like histone lysine methyltransferase): enables, IBA; IEA
- KMT2A (lysine methyltransferase 2A): enables, IEA; IBA
- LOC107050768 (histone-lysine N-methyltransferase SETD1A-like): enables, IEA; IBA
- SETBP1 (SET binding protein 1): enables, IBA
- SETD1A (SET domain containing 1A): contributes to, IEA | enables, IEA; IBA
- SETD4 (SET domain containing 4): enables, IBA; IEA

Genes annotated directly: enables, IEA (4):
KMT2C, KMT2D, SMYD1, WHSC1L1

Further genes annotated to more specific terms (3):
- SMYD2 (SET and MYND domain containing 2)
- SMYD3 (SET and MYND domain containing 3)
- SETD7 (SET domain containing lysine methyltransferase 7)

Identifier: GO:0042800
Synonyms: histone H3 lysine 4-specific methyltransferase activity; histone H3K4 methylase activity; histone lysine N-methyltransferase activity (H3-K4 specific); histone methylase activity (H3-K4 specific); histone methyltransferase activity (H3-K4 specific); histone-H3K4 methyltransferase activity
Parent terms: is a protein-lysine N-methyltransferase activity; is a histone H3 methyltransferase activity
Child terms with annotated genes: histone H3K4 monomethyltransferase activity (5); histone H3K4 dimethyltransferase activity (1); histone H3K4 trimethyltransferase activity (5)
